Organism: Candida dubliniensis CD36
Source: Gene Ontology annotations
Aspect: cellular component
Evidence codes: IEA electronic annotation

Genes annotated directly (2):
- SAC6 (fimbrin): located in, IEA
- TPM2 (tropomyosin): located in, IEA

GO term: formin-nucleated actin cable
An actin filament bundle that consists of short filaments organized into bundles of uniform polarity, and is nucleated by formins. In fungal cells, myosin motors transport cargo along actin cables toward sites of polarized cell growth; actin cables may play a similar role in pollen tube growth.
Identifier: GO:0070648
Parent terms: is a parallel actin filament bundle
